Disease: Childhood Schizophrenia
Species: Homo sapiens
Database: Rat Genome Database disease ontology annotations
Description: An obsolete concept, historically used for childhood mental disorders thought to be a form of schizophrenia. It was in earlier versions of DSM but is now included within the broad concept of PERVASIVE DEVELOPMENT DISORDERS.
Identifier: DOID:9007491
Synonyms: Childhood-Onset Schizophrenia
Parent terms: is a Neurodevelopmental Disorders
Evidence codes: IAGP association of genotype and phenotype

Genes annotated directly (18):
- TTBK1 (tau tubulin kinase 1): IAGP from ClinVar PMID:26508570
- PTGIS (prostaglandin I2 synthase): IAGP from ClinVar PMID:26508570
- GPR153 (G protein-coupled receptor 153): IAGP from ClinVar PMID:26508570
- PISD (phosphatidylserine decarboxylase): IAGP from ClinVar PMID:26508570
- PLXNA3 (plexin A3): IAGP from ClinVar PMID:26508570
- ARL16 (ARF like GTPase 16): IAGP from ClinVar PMID:26508570
- FREM2 (FRAS1 related extracellular matrix 2): IAGP from ClinVar PMID:26508570
- RELA (RELA proto-oncogene, NF-kB subunit): IAGP from ClinVar PMID:26508570
- HSPG2 (heparan sulfate proteoglycan 2): IAGP from ClinVar PMID:26508570
- MEST (mesoderm specific transcript): IAGP from ClinVar PMID:26508570
- NLRP12 (NLR family pyrin domain containing 12): IAGP from ClinVar PMID:26508570
- GTF2IRD1 (GTF2I repeat domain containing 1): IAGP from ClinVar PMID:26508570
- B3GNT6 (UDP-GlcNAc:betaGal beta-1,3-N-acetylglucosaminyltransferase 6): IAGP from ClinVar PMID:26508570
- PDZRN3 (PDZ domain containing ring finger 3): IAGP from ClinVar PMID:26508570
- PPP1R13B (protein phosphatase 1 regulatory subunit 13B): IAGP from ClinVar PMID:26508570
- SEZ6 (seizure related 6 homolog): IAGP from ClinVar PMID:26508570
- RYR2 (ryanodine receptor 2): IAGP from ClinVar PMID:26508570
- STAC2 (SH3 and cysteine rich domain 2): IAGP from ClinVar PMID:26508570
